Organism: Homo sapiens
Source: GenCC gene-disease validity submissions

Genes (1):
- DRD3 (dopamine receptor D3): limited (autosomal dominant, PanelApp Australia) PMID:16650084 PMID:16809426

Disease: tremor, hereditary essential, 1
Identifier: MONDO:0008590
